Phenotype: embryonic lethality during organogenesis, complete penetrance (part 2 of 2)
Species: Mus musculus
Database: Mouse Genome Informatics, Mammalian Phenotype annotations of single-gene genotypes
Description: death of all organisms of a given genotype in a population between embryo turning and the completion of organogenesis (Mus: E9-9.5 to less than E14)
Identifier: MP:0011098
Synonyms: complete embryonic lethality during organogenesis
Parent terms: is a embryonic lethality during organogenesis; is a embryonic lethality, complete penetrance

Genes whose perturbation gives this phenotype, continued:
- Disp1: Disp1<icb>/Disp1<icb> PMID:12372258; Disp1<tm1Pab>/Disp1<tm1Pab> PMID:12372301; Disp1<tm1Ptch>/Disp1<tm1Ptch> PMID:12421714
- Rttn: Rttn<Gt(pGT1.8geo)7Pgr>/Rttn<Gt(pGT1.8geo)7Pgr> PMID:11900971
- Arid1a: Arid1a<m1Mag>/Arid1a<m1Mag> PMID:23129809
- Kmt2a (lysine (K)-specific methyltransferase 2A): Kmt2a<tm1.2Erns>/Kmt2a<tm1.2Erns> PMID:18371366; Kmt2a<tm1Sjk>/Kmt2a<tm1.2Erns> PMID:18371366; Kmt2a<tm1.1Mlc>/Kmt2a<tm1.1Mlc> PMID:21670200
- Map2k5: Map2k5<tm1Ctr>/Map2k5<tm1Ctr> PMID:15601854
- Fbxl5 (F-box and leucine-rich repeat protein 5): Fbxl5<Gt(OST386421)Lex>/Fbxl5<Gt(OST386421)Lex> PMID:23135277
- Thbd: Thbd<tm1Rdr>/Thbd<tm1Rdr> PMID:7846065
- Atrx: Atrx<Gt(E085A04)Wrst>/Y
- Gtf2ird1: Gtf2ird1<Gt(XE465)Byg>/Gtf2ird1<Gt(XE465)Byg> PMID:19109438
- Atp2c1: Atp2c1<tm1Ges>/Atp2c1<tm1Ges> PMID:17597066
- Tsc2: Tsc2<tm1Djk>/Tsc2<tm1Djk> PMID:10491404
- Sqle: Sqle<tm1a(EUCOMM)Wtsi>/Sqle<tm1a(EUCOMM)Wtsi> PMID:29539633
- Meis1: Meis1<tm1Ngc>/Meis1<tm1Ngc> PMID:14713950
- Pagr1a: Pagr1a<tm1Kaig>/Pagr1a<tm1Kaig> PMID:24633704
- Stip1: Stip1<tm1.2Mamp>/Stip1<tm1.2Mamp> PMID:23729591
- Socs3: Socs3<tm1Wsa>/Socs3<tm2.1Wsa> PMID:12754505; Socs3<tm1Wsa>/Socs3<tm1Wsa> PMID:11481489
- Angpt1: Angpt1<tm1Sato>/Angpt1<tm1Sato> PMID:8980224; Angpt1<tm2Sato>/Angpt1<tm2Sato> PMID:8980224
- Trp53: Trp53<tm1.1Att>/Trp53<+> PMID:15654339
- Ryr2: Ryr2<tm1.1Hta>/Ryr2<tm1.1Hta> PMID:9628868; Ryr2<tm2.1Swch>/Ryr2<tm2.1Swch> PMID:24441828
- Actb: Actb<tm1Bhr>/Actb<tm1Bhr> PMID:9608737; Actb<tm1Npa>/Actb<tm1Npa> PMID:16028230
- Rapgef1 (Rap guanine nucleotide exchange factor (GEF) 1): Rapgef1<Gt(pGT1.8geo)5Pgr>/Rapgef1<Gt(pGT1.8geo)5Pgr> PMID:12466202
- Ift38: Cluap1<tm1a(KOMP)Wtsi>/Cluap1<tm1a(KOMP)Wtsi> PMID:23351563
- Ctdnep1: Ctdnep1<tm1Ryn>/Ctdnep1<tm1Ryn> PMID:23469192; Ctdnep1<tm2Ryn>/Ctdnep1<tm2Ryn> PMID:23469192
- Aktip: Fts/Fts PMID:7956835
- Ankrd17 (ankyrin repeat domain 17): Ankrd17<tm1.1Yty>/Ankrd17<tm1.1Yty> PMID:19619540
- Hsd17b7: Hsd17b7<tm1Gibo>/Hsd17b7<tm1Gibo> PMID:18669642; Hsd17b7<tm1Mpo>/Hsd17b7<tm1Mpo> PMID:20185768
- Wdr1: Wdr1<Gt(XN462)Byg>/Wdr1<Gt(XN462)Byg> PMID:17515402
- Ap1m1: Ap1m1<tm1Schu>/Ap1m1<tm1Schu> PMID:10811610
- Setd1b: Setd1b<tm1.1Afst>/Setd1b<tm1.1Afst> PMID:24550110; Setd1b<tm1.3Afst>/Setd1b<tm1.3Afst> PMID:24550110
- Hdac1: Hdac1<tm1Sei>/Hdac1<tm1Sei> PMID:12032080
- Rbl2: Rbl2<tm1Mru>/Rbl2<tm1Mru> PMID:9806916
- Xrn1: Xrn1<em1.1Tya>/Xrn1<em1.1Tya> PMID:34646989
- Hnrnpu: Hnrnpu<Gt(U3Neo)1Rul>/Hnrnpu<Gt(U3Neo)1Rul> PMID:16022389
- Mthfd1l: Mthfd1l<tm1b(EUCOMM)Wtsi>/Mthfd1l<tm1b(EUCOMM)Wtsi> PMID:23267094
- P4ha1: P4ha1<tm1Jomy>/P4ha1<tm1Jomy> PMID:17135260
- Gn: Gn/Gn PMID:15384171
- Pdpk1: Pdpk1<tm1.2Mlw>/Pdpk1<tm1.2Mlw> PMID:12110585; Pdpk1<tm1Ejm>/Pdpk1<tm1Ejm> PMID:15116068; Pdpk1<tm2Ejm>/Pdpk1<tm2Ejm> PMID:15116068; 1 more
- Nhlrc2: Nhlrc2<tm1a(KOMP)Wtsi>/Nhlrc2<tm1a(KOMP)Wtsi> PMID:29539633; Nhlrc2<tm1a(KOMP)Wtsi>/Nhlrc2<tm1a(KOMP)Wtsi> PMID:35258166
- Sp1: Sp1<tm1Phi>/Sp1<tm1Phi> PMID:9160753
- Itgb1: Itgb1<tm1Ehi>/Itgb1<tm1Ehi> PMID:11980921
- Notch2: Notch2<tm1Yha>/Notch2<tm1Yha> PMID:10393120; Notch2<tm2Hhi>/Notch2<tm2Hhi> PMID:12753744; Notch2<tm2Grid>/Notch2<tm2Grid> PMID:16397869; 1 more
- Ncoa6 (nuclear receptor coactivator 6): Ncoa6<tm1.1Jkr>/Ncoa6<tm1.1Jkr> PMID:12446700
- Lmbrd1: Lmbrd1<tm1.1Bvs>/Lmbrd1<tm1.1Bvs> PMID:27061115
- Sufu: Sufu<tm1Aeb>/Sufu<tm1Aeb> PMID:16155214; Sufu<tm1Rto>/Sufu<tm1Rto> PMID:16459298; Sufu<Gt(XB699)Byg>/Sufu<Gt(XB699)Byg> PMID:17452975; 2 more
- Pip5k1c (phosphatidylinositol-4-phosphate 5-kinase, type 1 gamma): Pip5k1c<Gt(XD096)Byg>/Pip5k1c<Gt(XD096)Byg> PMID:17609388
- Zfp553: Zfp553<Tg(Tyr)2412B-1Ove>/Zfp553<Tg(Tyr)2412B-1Ove>
- l11Jus12: l11Jus12/l11Jus12 PMID:16466971
- Met: Met<tm4Gvw>/Met<tm4Gvw> PMID:15557554
- Hira (histone cell cycle regulator): Hira<tm1Pjs>/Hira<tm1Pjs> PMID:11884616; Hira<tm2Pjs>/Hira<tm2Pjs> PMID:11884616; Hira<Tn(mm-DTT-3XSstop)L.1Ddra>/Hira<Tn(mm-DTT-3XSstop)L.1Ddra> PMID:19884347
- Cep120: Cep120<tm1.2Blnw>/Cep120<tm1.2Blnw> PMID:25251415
- l11Jus5: l11Jus5/l11Jus5 PMID:16466971
- Dync2h1: Dync2h1<lln>/Dync2h1<lln> PMID:15755804; Dync2h1<lln>/Dync2h1<lln> PMID:16061793; Dync2h1<Gt(RRM278)Byg>/Dync2h1<lln> PMID:16061793; 3 more
- Erbb2: Erbb2<tm1Gne>/Erbb2<tm1Gne> PMID:9362461; Erbb2<tm1Vrtn>/Erbb2<tm1Vrtn> PMID:11564761; Erbb2<l11Jus8>/Erbb2<l11Jus8> PMID:16466971; 3 more
- Lmo2: Lmo2<tm1Thr>/Lmo2<tm1Thr> PMID:8033210
- Eloa: Eloa<tm1Aso>/Eloa<tm1Aso> PMID:17170753
- Hspd1: Hspd1<Gt(OST171441)Lex>/Hspd1<Gt(OST171441)Lex> PMID:20393889
- Myh9: Myh9<tm2(GFP/MYH10)Rsad>/Myh9<tm2(GFP/MYH10)Rsad> PMID:20679233; Myh9<tm3(GFP/MYH9/MYH10)Rsad>/Myh9<tm3(GFP/MYH9/MYH10)Rsad> PMID:20679233; Myh9<tm4(GFP/MYH10/MYH9)Rsad>/Myh9<tm4(GFP/MYH10/MYH9)Rsad> PMID:20679233; 1 more
- Xrcc2: Xrcc2<tm1Pmc>/Xrcc2<tm1Pmc> PMID:16777961
- Runx1 (runt related transcription factor 1): Runx1<tm1Spe>/Runx1<tm1Spe> PMID:8622955; Runx1<tm1Dow>/Runx1<tm1Dow> PMID:8565077; Runx1<tm1Dez>/Runx1<+> PMID:9054947; 10 more
- Myo18b: Myo18b<tm1Jyo>/Myo18b<tm1Jyo> PMID:18761673
- Thoc6: Thoc6<em1Schaf>/Thoc6<em1Schaf> PMID:38388531
- Uba5: Uba5<tm1Kmts>/Uba5<tm1Kmts> PMID:20018847
- Egln1: Egln1<tm1Fong>/Egln1<tm1Fong> PMID:16966370
- Wdr48: Wdr48<Gt(CSD197)Byg>/Wdr48<Gt(CSD197)Byg> PMID:24001775
- Nup133: Nup133<mermaid>/Nup133<mermaid> PMID:18539113
- Nr2f2 (nuclear receptor subfamily 2, group F, member 2): Nr2f2<tm1Tsa>/Nr2f2<tm1Tsa> PMID:10215630
- Cop1: Cop1<Gt(XR0177)Wtsi>/Cop1<Gt(XR0177)Wtsi> PMID:21403399; Cop1<Gt(XR0653)Wtsi>/Cop1<Gt(XR0653)Wtsi> PMID:21403399
- Myh6: Myh6<tm1Rbns>/Myh6<tm1Rbns> PMID:8878443
- Ciao3: Ciao3<tm1.2Fsl>/Ciao3<tm1.2Fsl> PMID:21367862
- Ddrgk1: Ddrgk1<tm1b(EUCOMM)Hmgu>/Ddrgk1<tm1b(EUCOMM)Hmgu> PMID:26544067
- Mlst8: Mlst8<tm1Lex>/Mlst8<tm1Lex> PMID:17141160
- Ift122: Ift122<sopb>/Ift122<sopb> PMID:15755804; Ift122<sopb>/Ift122<sopb> PMID:21209331; Mbd4/Ift122<tm1Abc>/Mbd4/Ift122<tm1Abc> PMID:19000668
- Ebp: Ebp<Td-ho>/Y PMID:9250864
- Txnrd2: Txnrd2<tm1.1Marc>/Txnrd2<tm1.1Marc> PMID:15485910
- Ep300: Ep300<tm1Dli>/Ep300<tm1Dli> PMID:9590171
- Barx1: Barx1<tm1Shiv>/Barx1<tm1Shiv> PMID:15809042
- Coq7: Coq7<tm1Hek>/Coq7<tm1Hek> PMID:11585841; Coq7<tm1Tsh>/Coq7<tm1Tsh> PMID:11716496
- Mthfd1: Mthfd1<tm1.1Rzn>/Mthfd1<tm1.1Rzn> PMID:23704330
- Kif3a: Kif3a<tm1Gsn>/Kif3a<tm1Gsn> PMID:10220415; Kif3a<tm1Noh>/Kif3a<tm1Noh> PMID:10330409; Kif3a<2a>/Kif3a<2a> PMID:15755804
- Itga5: Itga5<tm1Hyn>/Itga5<tm1Hyn> PMID:7508365; Itga5<tm2.1Hyn>/Itga5<tm2.1Hyn> PMID:20570943
- Eng (endoglin): Eng<tm1Dyl>/Eng<tm1Dyl> PMID:10348742; Eng<tm1Hma>/Eng<tm1Hma> PMID:10625534; Eng<tm1Mle>/Eng<tm1Mle> PMID:10562296
- l11Jus39: l11Jus39/l11Jus39 PMID:16466971
- Klf1: Klf1<tm1Nimr>/Klf1<tm1Nimr> PMID:7753194; Klf1<Nan>/Klf1<Nan>
- Ptprb: Ptprb<tm1Dgen>/Ptprb<tm1Dgen> PMID:16514057; Ptprb<tm1Gdy>/Ptprb<tm1Gdy> PMID:17360632
- Serpinh1: Serpinh1<tm1Kzn>/Serpinh1<tm1Kzn> PMID:10995453
- Isl1: Isl1<tm1Tmj>/Isl1<tm1Tmj> PMID:8565076; Isl1<tm1Tmj>/Isl1<tm1Tmj> PMID:14667410
- Arl13b: Arl13b<hnn>/Arl13b<hnn> PMID:15755804
- Hand1: Hand1<tm1Eno>/Hand1<tm1Eno> PMID:9500550; Hand1<tm1Jcc>/Hand1<tm1Jcc> PMID:9500551; Hand1<tm1.1(EGFP/cre)Abfi>/Hand1<tm1.1(EGFP/cre)Abfi> PMID:20882677; 2 more
- Ptpn11: Ptpn11<tm1Paw>/Ptpn11<tm1Paw> PMID:9171349; Ptpn11<tm1Bgn>/Ptpn11<tm1Bgn> PMID:15273746
- Gt(ROSA)26Sor: Gt(ROSA)26Sor<tm4(tetO-RNAi:T)Bgh>/Gt(ROSA)26Sor<+> PMID:20350929; Gt(ROSA)26Sor<tm5(tetO-RNAi:T)Bgh>/Gt(ROSA)26Sor<+> PMID:20350929
- Fkrp: Fkrp<tm1Qll>/Fkrp<tm1Qll> PMID:20675713
- Mterf3: Mterf3<tm1.2Lrsn>/Mterf3<tm1.2Lrsn> PMID:17662942
- Emg1: Emg1<tm1.1Btr>/Emg1<tm1.1Btr> PMID:25708872
- Nr5a2: Nr5a2<tm1Lex>/Nr5a2<tm1Lex> PMID:15831456
- Ldha: Ldha<a-m2Neu>/Ldha<a-m2Neu> PMID:1644279; Ldha<a-m4Neu>/Ldha<a-m4Neu> PMID:1644279
- Palb2: Palb2<Gt(CG0691)Wtsi>/Palb2<Gt(CG0691)Wtsi> PMID:20484223; Palb2<tm1.2Dli>/Palb2<tm1.2Dli> PMID:23657012
- Akap13: Akap13<tm1Segj>/Akap13<tm1Segj> PMID:20139090
- Cables2: Cables2<tm1(KOMP)Vlcg>/Cables2<tm1(KOMP)Vlcg> PMID:33949947
- Tdg: Tdg<tm1.1Abc>/Tdg<tm1.1Abc> PMID:21722948; Tdg<tm2.1Abc>/Tdg<tm2.1Abc> PMID:21722948; Tdg<tm1Psch>/Tdg<tm1Psch> PMID:21278727; 1 more
- Zmiz1: Zmiz1<tm1Zsu>/Zmiz1<tm1Zsu> PMID:17967885
- Vps4b: Vps4b<em1.1Nju>/Vps4b<em1.1Nju> PMID:33682352
- Jarid2 (jumonji and AT-rich interaction domain containing 2): Jarid2<jumonji>/Jarid2<jumonji> PMID:10446263
- Magoh (mago homolog, exon junction complex core component): Magoh<Mos2>/Magoh<Mos2> PMID:20364144
- Hgs: Hgs<tm1Sor>/Hgs<tm1Sor> PMID:10364163; Hgs<tm1Tkh>/Hgs<tm1Tkh> PMID:15640163
- Ncstn: Ncstn<tm1Pcw>/Ncstn<tm1Pcw> PMID:12716934; Ncstn<tm1Rroz>/Ncstn<tm1Rroz> PMID:16626651
- Gcm1: Gcm1<tm1Hoso>/Gcm1<tm1Hoso> PMID:21765423
- Cdnf: Cdnf<tm1Uhb>/Cdnf<tm1Uhb> PMID:31783118
- Fgf8 (fibroblast growth factor 8): Fgf8<tm1.2Mrt>/Fgf8<tm1.2Mrt> PMID:9462741; Fgf8<tm1.4Mrt>/Fgf8<tm1.4Mrt> PMID:10421635; Fgf8<tm1.2Mrt>/Fgf8<tm1.4Mrt> PMID:10421635
- Pten (phosphatase and tensin homolog): Pten<tm1Mak>/Pten<tm1Mak> PMID:9799734; Pten<m1un>/Pten<m1un> PMID:15755804; Pten<tm1.1Hwu>/Pten<tm1.1Hwu> PMID:16818619
- Dab2: Dab2<tm1.1Cpr>/Dab2<tm1.1Cpr> PMID:11927540
- Fbn1: Fbn1<tm1Lper>/Fbn1<tm1Lper> PMID:21152435
- Lats2 (large tumor suppressor 2): Lats2<tm1Raz>/Lats2<tm1Raz> PMID:15343267; Lats2<tm1Dgen>/Lats2<tm1Dgen>; Lats2<tm1Noj>/Lats2<tm1Noj> PMID:17478426
- Bptf: Bptf<Gt(A012C04)Wrst>/Bptf<Gt(A012C04)Wrst> PMID:18794365
- T: T/T; T<c>/T<c> PMID:2658196; T<Tg(MT2A-Myc)137Misu>/T<Tg(MT2A-Myc)137Misu> PMID:10723731; 8 more
- Rere: Rere<om>/Rere<om> PMID:14645126; Rere<om>/Rere<Gt(PTO26)1Byg> PMID:14645126
- Mapk7: Mapk7<tm1.1Jdl>/Mapk7<tm1.1Jdl> PMID:15085193; Mapk7<tm1Kda>/Mapk7<tm1Kda> PMID:12093914; Mapk7<tm1Wnt>/Mapk7<tm1Wnt> PMID:12221099; 1 more
- Paxip1: Paxip1<L5Jcs4>/Paxip1<L5Jcs4> PMID:18710940; Paxip1<L5Jcs36>/Paxip1<L5Jcs36> PMID:18710940
- Ctnnb1: Ctnnb1<tm1Max>/Ctnnb1<tm1Max> PMID:8582267; Ctnnb1<tm1Wbm>/Ctnnb1<tm1Wbm> PMID:10662781; Ctnnb1<tm2Wbm>/Ctnnb1<tm2Wbm> PMID:10662781; 1 more
- Rac1: Rac1<tm1Jms>/Rac1<tm1Jms> PMID:10030666
- Plcg1: Plcg1<tm1Ine>/Plcg1<tm1Ine> PMID:11748152; Plcg1<tm1Gcrp>/Plcg1<tm1Gcrp> PMID:9096335; Plcg1<tm2Gcrp>/Plcg1<tm2Gcrp> PMID:11744703
- Grhl2: Grhl2<tm1.1Jane>/Grhl2<tm1.1Jane> PMID:20654612; Grhl2<Gt(E115B04)Wrst>/Grhl2<Gt(E115B04)Wrst> PMID:20978075; Grhl2<Gt(RRU622)Byg>/Grhl2<Gt(RRU622)Byg> PMID:20978075; 1 more
- Mau2: Mau2<tm1.2Hpt>/Mau2<tm1.2Hpt> PMID:24700590
- Wnt3: Wnt3<tm1Brd>/Wnt3<tm1Brd> PMID:10431240
- Li: Li/Y PMID:9467016
- Zic2: Zic2<Ku>/Zic2<Ku> PMID:14651926
- Ptk2: Ptk2<tm1Imeg>/Ptk2<tm1Imeg> PMID:7478517; Ptk2<tm1.2Guan>/Ptk2<tm1.2Guan> PMID:15967814; Ptk2<tm2.1Guan>/Ptk2<tm2.1Guan> PMID:20530207; 1 more
- Col5a2 (collagen, type V, alpha 2): Col5a2<tm1.2Dgr>/Col5a2<tm1.2Dgr> PMID:25987251
- Fitm2: Fitm2<tm1Nani>/Fitm2<tm1Nani> PMID:30923760
- Tmed2: Tmed2<99J>/Tmed2<99J> PMID:20178780
- Shox2: Shox2<tm1Acgg>/Shox2<tm1Acgg> PMID:17372176
- Capns1: Capns1<tm1Pag>/Capns1<tm1Pag> PMID:10825211
- l11Jus6: l11Jus6/l11Jus6 PMID:16466971
- Abi1: Abi1<tm1Pen>/Abi1<tm1Pen> PMID:21173240; Abi1<tm1.2Lko>/Abi1<tm1.2Lko> PMID:21482783
- Bcar1 (breast cancer anti-estrogen resistance 1): Bcar1<tm1Hhi>/Bcar1<tm1Hhi> PMID:9697697
- C2cd3: C2cd3<hty>/C2cd3<hty> PMID:19004860; C2cd3<Gt(AG0177)Wtsi>/C2cd3<Gt(AG0177)Wtsi> PMID:19004860; C2cd3<hty>/C2cd3<Gt(AG0177)Wtsi> PMID:19004860; 2 more
- Zfp36l1: Zfp36l1<tm1Seb>/Zfp36l1<tm1Seb> PMID:17013884
- l4Jus2: l4Jus2/l4Jus2 PMID:16466971
- Efnb2: Efnb2<tm1And>/Efnb2<tm1And> PMID:9630219; Efnb2<tm1.1Henk>/Efnb2<tm1.1Henk> PMID:15223333; Efnb2<tm1Kln>/Efnb2<tm1Kln> PMID:11163240; 2 more
- Pomt2: Pomt2<tm1.2Hhu>/Pomt2<tm1.2Hhu> PMID:21452199
- Set: Set<tm1.1Wgu>/Set<tm1.1Wgu> PMID:30858352
- Rab1a: Rab1a<Gt(XB498)Byg>/Rab1a<Gt(XB498)Byg> PMID:35137917
- Unc5b: Unc5b<tm1Matl>/Unc5b<tm1Matl> PMID:15510105
- Furin: Furin<tm1Ajmr>/Furin<tm1Ajmr> PMID:9811571; Furin<tm1.1Jwmc>/Furin<tm1.1Jwmc> PMID:15471862
- Jph2: Jph2<tm1Hta>/Jph2<tm1Hta> PMID:10949023
- Got2: Got2<em1Pcamp>/Got2<em1Pcamp> PMID:31422819; Got2<em2Pcamp>/Got2<em2Pcamp> PMID:31422819; Got2<em3Pcamp>/Got2<em3Pcamp> PMID:31422819
- Vcl: Vcl<tm1Eda>/Vcl<tm1Eda> PMID:9486805; Vcl<tm1.1Whz>/Vcl<tm1.1Whz> PMID:20644727
- Nrg1: Nrg1<tm1Gne>/Nrg1<tm1Gne> PMID:9362461; Nrg1<tm1Cbm>/Nrg1<tm1Cbm> PMID:7477375; Nrg1<tm1Leth>/Nrg1<tm1Leth> PMID:8643489; 3 more
- Acvr1: Acvr1<tm1Enl>/Acvr1<tm1Enl> PMID:10226013
- Pik3ca: Pik3ca<tm1Nbm>/Pik3ca<tm1Nbm> PMID:10196176; Pik3ca<tm1Bvan>/Pik3ca<tm1Bvan> PMID:16625210; Pik3ca<tm1Nbm>/Pik3ca<tm1Nbm> PMID:15687236
- B4gat1: B4gat1<tm1(KOMP)Vlcg>/B4gat1<tm1(KOMP)Vlcg> PMID:23217742
- Col5a1: Col5a1<tm1Rjw>/Col5a1<tm1Rjw> PMID:15383546
- Ubr5: Ubr5<tm1Ckww>/Ubr5<tm1Ckww> PMID:15282321
- Rpl22l1: Rpl22l1<tm1.1Psam>/Rpl22l1<tm1.1Psam> PMID:28076796
- Esrrb: Esrrb<tm1Vgi>/Esrrb<tm1Vgi> PMID:9285590
- Pxn: Pxn<tm1Smth>/Pxn<tm1Smth> PMID:11784865
- Ubr4: Ubr4<tm1.1Ytkw>/Ubr4<tm1.1Ytkw> PMID:23431188; Ubr4<tm1.1Nkt>/Ubr4<tm1.1Nkt> PMID:23824717
- Smg1 (SMG1 nonsense mediated mRNA decay associated PI3K related kinase): Smg1<Gt(RRT449)Byg>/Smg1<Gt(RRT449)Byg> PMID:20566848
- Gna13: Gna13<tm1Soff>/Gna13<tm1Soff> PMID:8999798; Gna13<tm1Soff>/Gna13<tm1Soff> PMID:15919816; Gna13<tm2.1Cgh>/Gna13<tm2.1Cgh> PMID:15919816
- l4Jus3: l4Jus3/l4Jus3 PMID:16466971
- Tbx5: Tbx5<tm1.1Jse>/Tbx5<tm1.1Jse> PMID:11572777; Tbx5<tm1Jse>/Tbx5<tm1Jse> PMID:16870172
- Acvrl1: Acvrl1<tm1Spo>/Acvrl1<tm1Spo> PMID:12970115; Acvrl1<tm1Spo>/Acvrl1<tm1Enl> PMID:12970115; Acvrl1<tm1Enl>/Acvrl1<tm1Enl> PMID:10716993; 3 more
- Jak2: Jak2<tm1Kpf>/Jak2<tm1Kpf> PMID:9590174; Jak2<tm2.1Kpf>/Jak2<tm2.1Kpf> PMID:24169825
- Akirin2: Akirin2<tm1.1Aki>/Akirin2<tm1.1Aki> PMID:18066067
- Pnp: Pnp<g>/Pnp<g> PMID:1781356
- 7a6ex: 7a6ex/7a6ex PMID:15755804
- Phgdh: Phgdh<tm1.1Shfu>/Phgdh<tm1.1Shfu> PMID:14645240
- Morc2a: Morc2a<tm1.2Pngr>/Morc2a<tm1.2Pngr> PMID:36332029
- Braf: Braf<tm1Zim>/Braf<tm1Zim> PMID:9207797; Braf<tm1.1Sva>/Braf<tm1.1Sva> PMID:16432225; Braf<tm1Zim>/Braf<tm1Zim> PMID:16980614; 3 more
- Acvr1b: Acvr1b<tm1Enl>/Acvr1b<tm1Enl> PMID:9512518
- Kat2a: Kat2a<tm1Nkt>/Kat2a<tm1Nkt> PMID:11027331; Kat2a<tm3.1Roth>/Kat2a<tm3.1Roth> PMID:18330926
- Rtel1: Rtel1<tm1Pml>/Rtel1<tm1Pml> PMID:15210109; Rtel1<tm1.1Hdin>/Rtel1<tm1.1Hdin> PMID:18064678
- H2-Oa: H2-Oa/Brd2<Tg(otx2-lacZ)F5pImat>/H2-Oa/Brd2<Tg(otx2-lacZ)F5pImat> PMID:22885183
- Rnf2: Rnf2<tm1Mvl>/Rnf2<tm1Mvl> PMID:12589020
- Pdcd10: Pdcd10<tm1.1Wami>/Pdcd10<tm1.1Wami> PMID:20371769
- Wnk1: Wnk1<Gt(OST38262)Lex>/Wnk1<Gt(OST38262)Lex> PMID:14610273; Wnk1<Gt(OST38262)Lex>/Wnk1<Gt(OST38262)Lex> PMID:19644017
- Fbxw7as1: Fbxw7as1<tm1Opaz>/Fbxw7as1<tm1Opaz> PMID:16293765
- Ptch1: Ptch1<tm1Mps>/Ptch1<tm1Mps> PMID:12361967; Ptch1<wig>/Ptch1<wig> PMID:21305688; Ptch1<tm1.1Hahn>/Ptch1<tm1.1Hahn> PMID:19321799
- Dll1: Dll1<tm1Gos>/Dll1<tm1Gos> PMID:20081190; Dll1<tm1Gos>/Dll1<tm1Gos> PMID:9109488
- Tal1: Tal1<tm1Sho>/Tal1<tm1Sho> PMID:7830794; Tal1<tm1Wehi>/Tal1<tm1Wehi> PMID:7624372; Tal1<tm2Wehi>/Tal1<tm2Wehi> PMID:10572089
- Glmn: Glmn<Gt(OST109778)Lex>/Glmn<Gt(OST109778)Lex> PMID:22405651
- Brpf1 (bromodomain and PHD finger containing, 1): Brpf1<tm1b(EUCOMM)Wtsi>/Brpf1<tm1b(EUCOMM)Wtsi> PMID:24646517
- Vcan: Vcan<Tg(Hoxa1)1Chm>/Vcan<Tg(Hoxa1)1Chm> PMID:9188753; Vcan<tm2Hwat>/Vcan<tm2Hwat> PMID:22692047
- Fgf16: Fgf16<tm1Paca>/Y PMID:18565327
- Icmt (isoprenylcysteine carboxyl methyltransferase): Icmt<tm1Hzo>/Icmt<tm1Hzo> PMID:12105862; Icmt<tm1Sgy>/Icmt<tm1Sgy> PMID:11121396
- Cdh1: Cdh1<tm1.1Mpst>/Cdh1<tm1.1Mpst> PMID:20652949
- Efemp2: Efemp2<tm1Dgen>/Efemp2<tm1Dgen>
- Senp2: Senp2<Gt(AN0727)Wtsi>/Senp2<Gt(AN0727)Wtsi> PMID:20417598; Senp2<tm1Whsu>/Senp2<tm1Whsu> PMID:19090619
- Ift46: Ift46<tm1Cnu>/Ift46<tm1Cnu> PMID:25722189
- Kif5b (kinesin family member 5B): Kif5b<tm1Noh>/Kif5b<tm1Noh> PMID:9657148
- Cenpa: Cenpa<tm2Khac>/Cenpa<tm2Khac> PMID:12906131
- Mtor: Mtor<tm1.1Koz>/Mtor<tm1.1Koz> PMID:15485918
- Fdx1: Fdx1<tm1Xch>/Fdx1<tm1Xch> PMID:38251655
- Ubp1: Ubp1<tm1Jmc>/Ubp1<tm1Jmc> PMID:15282311
- Tbx6: Tbx6<tm1Pa>/Tbx6<tm1Pa> PMID:9490412
- Kdm6a: Kdm6a<tm1.2Kaig>/Kdm6a<tm1.2Kaig> PMID:22949634; Kdm6a<tm1.2Afst>/Kdm6a<tm1.2Afst> PMID:23365460; Kdm6a<Gt(RRA094)Byg>/Kdm6a<Gt(RRA094)Byg> PMID:23028370; 2 more
- Dll4: Dll4<tm1Jrt>/Dll4<tm1Jrt> PMID:15466159; Dll4<tm1Jrt>/Dll4<+> PMID:15466159
- Fancl: Fancl<gcd>/Fancl<gcd> PMID:12417526
- Plod3: Plod3<tm1Soin>/Plod3<tm1Soin> PMID:15377789; Plod3<tm1Rmyl>/Plod3<tm1Rmyl> PMID:16467571
- Pold1: Pold1<tm1Loeb>/Pold1<tm1Loeb> PMID:17785453
- Cbfb: Cbfb<tm1Tok>/Cbfb<tm1Tok> PMID:8901586; Cbfb<tm1Tno>/Cbfb<tm1Tno> PMID:9159135; Cbfb<tm1Spe>/Cbfb<tm1Spe> PMID:8929538; 3 more
- Adam10: Adam10<tm1Psa>/Adam10<tm1Psa> PMID:12354787; Adam10<tm1.1Zhu>/Adam10<tm1.1Zhu> PMID:18635581
- Gatad2a (GATA zinc finger domain containing 2A): Gatad2a<tm1Rnu>/Gatad2a<tm1Rnu> PMID:17565372
- Slc8a1: Slc8a1<tm1Hssh>/Slc8a1<tm1Hssh> PMID:11211878; Slc8a1<tm2Kdp>/Slc8a1<tm2Kdp> PMID:11861419; Slc8a1<tm1Hssh>/Slc8a1<tm1Hssh> PMID:12754417; 3 more
- Dhodh: Dhodh<tm1b(EUCOMM)Wtsi>/Dhodh<tm1b(EUCOMM)Wtsi> PMID:29539633
- Tfam: Tfam<tm1.1Lrsn>/Tfam<tm1.1Lrsn> PMID:9500544
- Srd5a3: Srd5a3<Gt(OST436695)Lex>/Srd5a3<Gt(OST436695)Lex> PMID:20637498
- Septin11: Septin11<Gt(KST319)Byg>/Septin11<Gt(KST319)Byg> PMID:21824005
- Peg10 (paternally expressed 10): Peg10<tm1Fuis>/Peg10<+> PMID:16341224
- Dph3: Dph3<tm1Lepp>/Dph3<tm1Lepp> PMID:16648478
- Gng5: Gng5<tm1.1Rbs>/Gng5<tm1.1Rbs> PMID:24599258
- Dsp: Dsp<em1Melr>/Dsp<em1Melr> PMID:36231013
- Adamts9: Adamts9<tm1Dgen>/Adamts9<tm1.2Apte> PMID:24753090
- e9.58a: e9.58a/e9.58a PMID:15755804
- Slc34a2: Slc34a2<tm1Khan>/Slc34a2<tm1Khan> PMID:19233126
- Adm: Adm<tm1Hku>/Adm<tm1Hku> PMID:11602502
- l11Jus27: l11Jus27/l11Jus27 PMID:16466971
- Rad9a: Rad9a<tm1Lieb>/Rad9a<tm1Lieb> PMID:15282322
- Crebbp: Crebbp<Gt(U-San)112Imeg>/Crebbp<Gt(U-San)112Imeg> PMID:10216070; Crebbp<tm1Sis>/Crebbp<tm1Sis> PMID:10906457
- Sp2: Sp2<tm1.2Sus>/Sp2<tm1.2Sus> PMID:20221402
- Alas2: Alas2<tm1Mym>/Y PMID:10562540
- Chm (CHM Rab escort protein): Chm<tm1Jvdh>/Chm<+> PMID:15242790; Chm<tm1Jvdh>/Y PMID:15242790
- Etv2: Etv2<Gt(141.1H7)Cmhd>/Etv2<Gt(141.1H7)Cmhd> PMID:19129488; Etv2<tm1Dlim>/Etv2<tm1Dlim> PMID:18462699
- Aph1a: Aph1a<tm1Pcw>/Aph1a<tm1Pcw> PMID:15634781; Aph1a<tm1.1Bdes>/Aph1a<tm1.1Bdes> PMID:15665098
- Zfpm1: Zfpm1<tm1Sho>/Zfpm1<tm1Sho> PMID:9553047; Zfpm1<tm2Sho>/Zfpm1<tm2Sho> PMID:9553047
- Dnajb6: Dnajb6<Gt(ROSABetageo)6AD1Jcc>/Dnajb6<Gt(ROSABetageo)6AD1Jcc> PMID:10021343
- Numa1 (nuclear mitotic apparatus protein 1): Numa1<tm1Dwc>/Numa1<tm1Dwc> PMID:19255246; Numa1<tm1.2Dwc>/Numa1<tm1.2Dwc> PMID:19255246
- Por: Por<tm1Cbk>/Por<tm1Cbk> PMID:11742006
- Armh3: Armh3<tm1a(EUCOMM)Wtsi>/Armh3<tm1a(EUCOMM)Wtsi> PMID:29539633
- Pnn: Pnn<tm1Sps>/Pnn<tm1.2Sps> PMID:17654715
- Kctd10: Kctd10<tm1.2Zji>/Kctd10<tm1.2Zji> PMID:25401743
- Nckap1: Nckap1<khlo>/Nckap1<khlo> PMID:16831833; Nckap1<Gt(XE068)Byg>/Nckap1<Gt(XE068)Byg> PMID:16831833; Nckap1<Gt(XE133)Byg>/Nckap1<Gt(XE133)Byg> PMID:16831833
- Cpox: Cpox<Rbc16>/Cpox<Rbc16> PMID:28600349
- t: t<w18>/t<w18>
- Wdr83: Wdr83<tm1Guwo>/Wdr83<tm1Guwo> PMID:19726548
- Spint2: Spint2<Gt(KST272)Byg>/Spint2<Gt(KST272)Byg> PMID:22952456
- Ctcf: Ctcf<tm2.1Gal>/Ctcf<tm2.1Gal> PMID:18923423
- Ptbp1: Ptbp1<tm1Msol>/Ptbp1<tm1Msol> PMID:21423341
- Col1a1: Col1a1<Mov13>/Col1a1<Mov13> PMID:6825169
- Elp2: Elp2<em1Bjw>/Elp2<em3Bjw> PMID:33976153; Elp2<em3Bjw>/Elp2<em3Bjw> PMID:33976153
- Vrtn: Vrtn<em#Lhhg>/Vrtn<em#Lhhg> PMID:29904281
- Prdm1: Prdm1<tm1Rob>/Prdm1<tm1Rob> PMID:15750184; Prdm1<tm2Rob>/Prdm1<tm2Rob> PMID:15750184; Prdm1<tm1.1Clme>/Prdm1<tm1.1Clme> PMID:15750184; 2 more
- Trim28 (tripartite motif-containing 28): Trim28<tm1Fca>/Trim28<tm1Fca> PMID:21163256
- Lamtor2: Lamtor2<tm1.2Lah>/Lamtor2<tm1.2Lah> PMID:17178906
- Pdss2: Pdss2<tm1.2Jdhu>/Pdss2<tm1.2Jdhu> PMID:21871565
- Creld1: Creld1<tm1.1Chlm>/Creld1<tm1.1Chlm> PMID:25328912
- Bcor: Bcor<Gt(DB0053)Wtsi>/Y
- Slc30a1: Slc30a1<tm1Gka>/Slc30a1<tm1Gka> PMID:15452870
- Txnrd1: Txnrd1<tm1.1Marc>/Txnrd1<tm1.1Marc> PMID:15713651
- Tctn3: Tctn3<tm2(Tctn1)Blnw>/Tctn3<tm2(Tctn1)Blnw> PMID:28800946; Tctn3<tm3(Tctn2)Blnw>/Tctn3<tm3(Tctn2)Blnw> PMID:28800946
- Usp22: Usp22<tm1Dfan>/Usp22<tm1Dfan> PMID:22542455; Usp22<Gt(RRS377)Byg>/Usp22<Gt(RRS377)Byg> PMID:30718289
- Slc25a19: Slc25a19<tm1Mjl>/Slc25a19<tm1Mjl> PMID:17035501
- Arglu1: Arglu1<tm1a(EUCOMM)Hmgu>/Arglu1<tm1a(EUCOMM)Hmgu> PMID:30698747
- Npm1: Npm1<tm1Ppp>/Npm1<tm1Ppp> PMID:16007073; Npm1<Gt(VICTR37)704Lex>/Npm1<Gt(VICTR37)704Lex> PMID:16199867
- Ikbkb: Ikbkb<tm1Mka>/Ikbkb<tm1Mka> PMID:10359587; Ikbkb<tm1Ver>/Ikbkb<tm1Ver> PMID:10195897
- Kcnh2: Kcnh2<tm1.1Hjd>/Kcnh2<tm1.1Hjd> PMID:18948620
- Immt: Immt<Gt(AW0256)Wtsi>/Immt<Gt(AW0256)Wtsi> PMID:36974636
- Prkcsh: Prkcsh<tm1.1Som>/Prkcsh<tm1.1Som> PMID:21685914
- Mpc2: Mpc2<em1Finc>/Mpc2<em1Finc> PMID:24910426
- Gata6: Gata6<tm1Sad>/Gata6<tm1Sad> PMID:15767668
- Foxo1: Foxo1<tm1Whb>/Foxo1<tm1Whb> PMID:14978268; Foxo1<tm1Tf>/Foxo1<tm1Tf> PMID:15184386; Foxo1<tm1.1Rdp>/Foxo1<tm1.1Rdp> PMID:17254969
- Myc (Myc proto-oncogene, bHLH transcription factor): Myc<tm1Brd>/Myc<tm1Brd> PMID:8458579; Myc<tm1Atp>/Myc<tm1Atp> PMID:11742404
- l11Jus28: l11Jus28/l11Jus28 PMID:16466971
- Fkbp8: Fkbp8<tm1Tili>/Fkbp8<tm1Tili> PMID:15105374; Fkbp8<tm1Tili>/Fkbp8<tm1Tili> PMID:18459960
- Pofut2: Pofut2<tm2.2Bch>/Pofut2<tm2.2Bch> PMID:27297885
- Uhrf1: Uhrf1<tm1Hko>/Uhrf1<tm1Hko> PMID:17994007
- Rraga: Rraga<tm1Dmsa>/Rraga<tm1Dmsa> PMID:24768164; Rraga<tm2.1Dmsa>/Rraga<tm2.1Dmsa> PMID:24768164
- Ift140: Ift140<tm1b(KOMP)Wtsi>/Ift140<tm1b(KOMP)Wtsi> PMID:24009529
- 31bex: 31bex/31bex PMID:15755804
- S1pr4: S1pr4<tm1Dgen>/S1pr4<tm1Dgen>
- Map3k7: Map3k7<Gt(XB444)Byg>/Map3k7<Gt(XB444)Byg> PMID:16556914; Map3k7<Gt(XB444)Byg>/Map3k7<Gt(XB444)Byg> PMID:16260493; Map3k7<tm1.1Aki>/Map3k7<tm1.1Aki> PMID:16186825; 1 more
- Ep400 (E1A binding protein p400): Ep400<tm1Fuku>/Ep400<tm1Fuku> PMID:17535249
- Tcf7l1: Tcf7l1<tm2Efu>/Tcf7l1<tm2Efu> PMID:14668413
- Rnaseh1: Rnaseh1<tm1Crh>/Rnaseh1<tm1Crh> PMID:12667461
- Tfap2c: Tfap2c<tm1.1Hsc>/Tfap2c<tm1.1Hsc> PMID:11940672; Tfap2c<tm1Will>/Tfap2c<tm1Will> PMID:12015300
- Smn1: Smn1<tm1Cdid>/Smn1<tm1Cdid> PMID:21249120
- Cxadr: Cxadr<tm1Rwf>/Cxadr<tm1Rwf> PMID:15864812; Cxadr<tm1Dvst>/Cxadr<tm1Dvst> PMID:16079292; Cxadr<tm1.1Mds>/Cxadr<tm1.1Mds> PMID:16543498; 1 more
- Tbx4: Tbx4<tm1Pa>/Tbx4<tm1Pa> PMID:12736212; Tbx4<tm1.1Pa>/Tbx4<tm1.1Pa> PMID:12736212
- Pard3 (par-3 family cell polarity regulator): Pard3<tm1.1Shoh>/Pard3<tm1.1Shoh> PMID:16510507
- Denr: Denr<tm1b(KOMP)Wtsi>/Denr<tm1b(KOMP)Wtsi> PMID:29539633
- Rasip1: Rasip1<tm1.1Oncl>/Rasip1<tm1.1Oncl> PMID:21396893; Rasip1<tm1.1Wye>/Rasip1<tm1.1Wye> PMID:23886837
- Dync2i1: Dync2i1<Tn(pb-Act-RFP)1.1Zhu>/Dync2i1<Tn(pb-Act-RFP)1.1Zhu> PMID:37228654
- Ttbk2: Ttbk2<bby>/Ttbk2<bby> PMID:23141541
- Brca2: Brca2<tm1Mhun>/Brca2<tm1Mhun> PMID:14981540; Brca2<tm1Mbn>/Brca2<tm1Mbn> PMID:10942534
- Map3k3: Map3k3<tm1Bisu>/Map3k3<tm1Bisu> PMID:10700190
- Ctnnal1: Ctnnal1<Gt(RRJ603)Byg>/Ctnnal1<Gt(RRJ603)Byg> PMID:32258033
- Tacc3: Tacc3<tm1.2Tno>/Tacc3<tm1.2Tno> PMID:17359303
- Snx13: Snx13<tm1.1Frq>/Snx13<tm1.1Frq> PMID:17077144
- Prkci: Prkci<tm1Ltg>/Prkci<tm1Ltg> PMID:23690951; Prkci<tm1.1Rfar>/Prkci<tm1.1Rfar> PMID:23690951
- Vcam1: Vcam1<tm1Roml>/Vcam1<tm1Roml> PMID:7539357
- Smad5: Smad5<tm1Cxd>/Smad5<tm1Cxd> PMID:10079220; Smad5<tm1Zuk>/Smad5<tm1Zuk> PMID:10079226
- Dap3 (death associated protein 3): Dap3<Gt(OST147863)Lex>/Dap3<Gt(OST147863)Lex> PMID:17135360
- Glrx3 (glutaredoxin 3): Glrx3<Gt(RRF094)Byg>/Glrx3<Gt(RRF094)Byg> PMID:21575136
- S1pr1: S1pr1<tm1Rlp>/S1pr1<tm1Rlp> PMID:22975327
- Tln1: Tln1<tm3Crit>/Tln1<tm3Crit> PMID:11084655
- Kdm2a: Kdm2a<tm1a(KOMP)Mtok>/Kdm2a<tm1a(KOMP)Mtok> PMID:25463925; Kdm2a<tm1d(KOMP)Mtok>/Kdm2a<tm1d(KOMP)Mtok> PMID:25463925
- Yap1: Yap1<tm1Smil>/Yap1<tm1Smil> PMID:16354681
- Dlx3: Dlx3<tm1Mso>/Dlx3<tm1Mso> PMID:9874789; Dlx3<tm2Mso>/Dlx3<tm2Mso> PMID:18684741
- Folr1: Folr1<tm1Fnn>/Folr1<tm1Fnn> PMID:10508523
- Lemd2: Lemd2<Gt(DD0639)Wtsi>/Lemd2<Gt(DD0639)Wtsi> PMID:25790465
- Stil: Stil<tm1Mku>/Stil<tm1Mku> PMID:10385121
- Pak4: Pak4<tm1Amin>/Pak4<tm1Amin> PMID:14517283
- Ddx6: Ddx6<em1.2Ysa>/Ddx6<em1.2Ysa> PMID:36197846
- Slc25a32: Slc25a32<Gt(IST11480G10)Tigm>/Slc25a32<Gt(IST11480G10)Tigm> PMID:29666258
- Noa1: Noa1<tm1Tze>/Noa1<tm1Tze> PMID:21118999
- Crb2: Crb2<tm1Vlcg>/Crb2<tm1Vlcg> PMID:22072575; Crb2<tm1a(KOMP)Wtsi>/Crb2<tm1a(KOMP)Wtsi> PMID:29539633
- Smo: Smo<bnb>/Smo<bnb> PMID:15755804
- Colgalt1: Colgalt1<tm1.1Gpt>/Colgalt1<tm1.1Gpt> PMID:31759980
- Sephs1: Sephs1<tm1.2Dhat>/Sephs1<tm1.2Dhat> PMID:27208177
- Amn: Amn<amn>/Amn<amn> PMID:8660894
- Mef2c: Mef2c<tm1Eno>/Mef2c<tm1Eno> PMID:9162005
- Xrcc3: Xrcc3<em4Mjn>/Xrcc3<em4Mjn> PMID:34601382; Xrcc3<em2Mjn>/Xrcc3<em2Mjn> PMID:34601382; Xrcc3<tm1b(KOMP)Mbp>/Xrcc3<tm1b(KOMP)Mbp> PMID:34601382
- Rpl5 (ribosomal protein L5): Rpl5<tm1Itl>/Rpl5<tm1Itl> PMID:26722357
- Plpp3 (phospholipid phosphatase 3): Plpp3<tm1Stw>/Plpp3<tm1Stw> PMID:12925589
- Fli1: Fli1<tm1Adh>/Fli1<tm1Adh> PMID:10981960; Fli1<tm1Dkw>/Fli1<tm1Dkw> PMID:10891501
- Cul4b: Cul4b<tm1.1Yxg>/Y PMID:22606329
- Afdn: Afdn<tm1Mrcr>/Afdn<tm1Mrcr> PMID:10469590; Afdn<tm1Ytk>/Afdn<tm1Ytk> PMID:10477764
- Apex1: Apex1<tm1Djc>/Apex1<tm1Djc> PMID:9806499
- Rnf111: Rnf111<Gt(Betageo)1Vep>/Rnf111<Gt(Betageo)1Vep> PMID:11298452
- Ern1: Ern1<tm1Rjk>/Ern1<tm1Rjk> PMID:15690081; Ern1<tm1Dron>/Ern1<tm1Dron> PMID:10650002; Ern1<tm1Tiw>/Ern1<tm1Tiw> PMID:19805353
- Nr6a1: Nr6a1<tm1Coo>/Nr6a1<tm1Coo> PMID:11134352
- Hif1a: Hif1a<tm1Jhu>/Hif1a<tm1Jhu> PMID:9436976
- Foxa2: Foxa2<tm1Jrt>/Foxa2<tm1Jrt> PMID:8069909; Foxa2<tm1Dnl>/Foxa2<tm1Dnl> PMID:8069910
- Gjb2: Gjb2<tm1Kwi>/Gjb2<tm1Kwi> PMID:9508777
- Cert1: Cert1<Gt(RRF047)Byg>/Cert1<Gt(RRF047)Byg> PMID:19139267
- l11Jus20: l11Jus20/l11Jus20 PMID:16466971
- Rasa1: Rasa1<tm1Paw>/Rasa1<tm1Paw> PMID:7477259; Rasa1<tm2.1Pdk>/Rasa1<tm2.1Pdk> PMID:25283357
- Elf5: Elf5<tm1Plp>/Elf5<tm1Plp> PMID:15829518
- Myocd (myocardin): Myocd<tm1Eno>/Myocd<tm1Eno> PMID:12867591; Myocd<tm1.1Msp>/Myocd<tm1.1Msp> PMID:18188448
- Fgfr2: Fgfr2<tm1Cxd>/Fgfr2<tm1Cxd> PMID:9435295; Fgfr2<tm1.1Dor>/Fgfr2<tm1.1Dor> PMID:12756187
- 2700049A03Rik: 2700049A03Rik<tm1.2Arte>/2700049A03Rik<tm1.2Arte> PMID:21750036
- Fgd5 (FYVE, RhoGEF and PH domain containing 5): Fgd5<tm1Djr>/Fgd5<tm1Djr> PMID:24958848; Fgd5<tm2Djr>/Fgd5<tm2Djr> PMID:24958848; Fgd5<tm3(cre/ERT2)Djr>/Fgd5<tm3(cre/ERT2)Djr> PMID:24958848
- Telo2: Telo2<tm1.1Tdl>/Telo2<tm1.1Tdl> PMID:18160036
- Wnt3a: Wnt3a<tm1Amc>/Wnt3a<tm1Amc> PMID:8299937
- Epcam: Epcam<Gt(RST556)Byg>/Epcam<Gt(RST556)Byg> PMID:20046825
- Ovol2: Ovol2<tm1Xdai>/Ovol2<tm1Xdai> PMID:16423343; Ovol2<tm1Sito>/Ovol2<tm1Sito> PMID:17573777
- Dnaaf2 (dynein, axonemal assembly factor 2): Dnaaf2<tm1.1(KOMP)Vlcg>/Dnaaf2<tm1.1(KOMP)Vlcg> PMID:31107948
- Hacd2: Hacd2<tm1b(EUCOMM)Hmgu>/Hacd2<tm1b(EUCOMM)Hmgu> PMID:36693621; Hacd2<tm1d(EUCOMM)Hmgu>/Hacd2<tm1d(EUCOMM)Hmgu> PMID:36693621
- Dad1: Dad1<tm1Wnt>/Dad1<tm1Wnt> PMID:10720432
- Hand2: Hand2<tm1Dsr>/Hand2<tm1Dsr> PMID:9671575; Hand2<tm1Dsr>/Hand2<tm1Dsr> PMID:9171826; Hand2<tm1Majh>/Hand2<tm1Majh> PMID:18501887; 1 more
- Zfp110: Zfp110<tm1Mpin>/Zfp110<tm1Mpin> PMID:10545116
- Sec23a: Sec23a<Gt(RRE297)Byg>/Sec23a<Gt(RRE297)Byg> PMID:26494538
- Tead1 (TEA domain family member 1): Tead1<Gt(ROSA5)Sor>/Tead1<Gt(ROSA5)Sor> PMID:7958896
- Rapgef2 (Rap guanine nucleotide exchange factor (GEF) 2): Rapgef2<tm1.1Tkat>/Rapgef2<tm1.1Tkat> PMID:17826737; Rapgef2<tm1.2Hous>/Rapgef2<tm1.2Hous> PMID:20595512
- Cnbp: Cnbp<m1Hrb>/Cnbp<m1Hrb> PMID:12588852
- Fzr1: Fzr1<tm1.1Mama>/Fzr1<tm1.1Mama> PMID:18552834; Fzr1<Gt(RRJ067)Byg>/Fzr1<Gt(RRJ067)Byg> PMID:19160489; Fzr1<Gt(3003)Tgen>/Fzr1<Gt(3003)Tgen> PMID:20530197
- Aifm1 (apoptosis-inducing factor, mitochondrion-associated 1): Aifm1<tm2.1Pngr>/Y PMID:16788063; Aifm1<tm2.1Pngr>/Aifm1<tm2.1Pngr> PMID:16788063
- Ift172 (intraflagellar transport 172): Ift172<wim>/Ift172<wim> PMID:14603322; Ift172<wim>/Ift172<wim> PMID:15755804; Ift172<tm1Lmgd>/Ift172<tm1Lmgd> PMID:18930042
- Ift52: Ift52<TgTn(sb-cHS4,Tyr)2501C-2Ove>/Ift52<TgTn(sb-cHS4,Tyr)2501C-2Ove>
- Kdm2b: Kdm2b<Gt(RRT043)Byg>/Kdm2b<Gt(RRT043)Byg> PMID:25848754
- Map2k4: Map2k4<tm1Pngr>/Map2k4<tm1Pngr> PMID:9876179
- Wdr4: Wdr4<tm1.1Hsi>/Wdr4<tm1.1Hsi> PMID:26751069
- Rdh10: Rdh10<trex>/Rdh10<trex> PMID:17473173; Rdh10<tm1.1Ics>/Rdh10<tm1.1Ics> PMID:21930923; Rdh10<tm2Ics>/Rdh10<tm2Ics> PMID:21930923; 1 more
- Pinlyp: Pinlyp<em1Liax>/Pinlyp<em1Liax> PMID:34969857
- Smc6 (structural maintenance of chromosomes 6): Smc6<Gt(RRT274)Byg>/Smc6<Gt(RRT274)Byg> PMID:23518413
- Ift88: Ift88<tm1Rpw>/Ift88<tm1Rpw> PMID:10804177; Ift88<fxo>/Ift88<fxo> PMID:15755804; Ift88<fxo>/Ift88<tm1Rpw> PMID:14603322; 1 more
- Rspo3 (R-spondin 3): Rspo3<tm1.2Jcob>/Rspo3<tm1.2Jcob> PMID:22610508
- Kdr: Kdr<tm1Jrt>/Kdr<tm1Jrt> PMID:7596435; Kdr<tm1.1Msh>/Kdr<tm1.1Msh> PMID:15644447; Kdr<orv>/Kdr<orv> PMID:21305688
